EBF1 (EBF transcription factor 1)
Homo sapiens, ChEA3 tissue library, upper GI

Content: genes co-expressed with the factor in samples of this tissue

Co-expressed genes (300):
EMX2, PRRG3, ZNF414, LCMT2, NPM1P40, GYPE, NCALD, DPPA4, CTD-2062F14.2, PCDHB1, PLCE1, PARD6B, KCNJ3, KRTCAP2, CNNM2, BICC1, PPM1N, KLLN, AC006509.7, CACNA1A, NABP1, SRGAP2B, NEUROD2, RIC8B, ZNF397,
L2HGDH, CHST5, TTC39C, BROX, GDPGP1, SCIN, ARHGEF26, GPM6A, ITGAX, SDC3, TPH1, HNRNPA1P54, RP11-113I24.1, ZNF26, PDGFA, ZBTB20, RP11-325O24.5, MAFF, PLPP3, SCYL3, SYT14, SLC25A48, GABBR2, HEPACAM, RP11-38O23.4,
APOOL, SLC2A4, SLX4IP, RP11-217O12.1, SINHCAFP3, SHOX, SLC3A1, DCD, USP8, CARD8, GPR85, ZNF280B, MYOG, CAMK2B, DCUN1D3, MLLT3, WIPF3, COL8A1, MTND1P23, MIXL1, FADS3, ZNF480, PCDHGA10, RP4-569D19.5, ZSWIM1,
FAM107A, ZNF302, PLEKHA3, SLITRK2, SLC60A2P1, TIMM50, MTHFD2P1, NAALADL2, BTBD9, MT-ND4L, NR6A1, RP11-93O17.2, ME2, UBE2W, OSBPL6, RP5-994D16.11, KLHL34, CD47, DIRC1, TRIM41, PPARA, ZNF426, RP11-484L7.1, SLC30A7, ZNF268,
BAP1, TMEM106B, FOXP1, PCDH9, SLC13A5, CRB1, OR1J1, MTO1, PSG2, RPGRIP1, EFR3B, GCNT4, GBP1P1, NTNG1, FGF23, ZNF70, MSR1, FBXL18, LRTM1, PTGIR, SULT1A1, PRCP, MCRIP2P1, TMTC3, RP11-179A10.2,
TTC7B, UBTFL9, RP11-617J18.1, MIA2, TTC28, HMGN1P14, SAMD3, PLD5, SPATA4, ZDHHC15, CCNI2, XAF1, RIT1, RAD54L2, RP11-290O12.1, TRABD2A, GRM3, IL5RA, TTC39B, TTC19, LMOD3, HS3ST1, AC008810.1, AL135745.1, Z97634.3,
GTF2IP13, PPP1R8P1, KIAA1210, CHST12, SAG, GSTM3, SPATA17, ARID3A, ZNHIT1, RP11-161H23.10, HSPA4, RPS2P39, SENP2, APOBEC3D, CDH6, MIX23, REX1BD, TFDP2, GRIN2A, RP11-229P13.2, UBE2CP1, MT-ND6, YIPF4, SSH1, OR9Q1,
PCNX2, SRPX, CDIN1, ADAM17, MMAB, BTN3A2, RGS16, RP11-354K4.1, PTEN, AC008914.1, CYP46A1, RP11-154D6.2, SIX3, SRGAP1, AHDC1, RNASEH2B, GJD2, SRSF6, BCDIN3D, FGF20, RIC3, MTRFR, ATP5F1A, ARID5B, RPL36AP13,
CPEB1, SPTLC3, CNKSR2, EYA1, LMO3, HS3ST3B1, RILPL1, ZNF7, RP11-694O4.1, RPSAP48, COX7B, AC109486.1, SYT10, DMWD, ADAM32, PSMB9, WNT3, SPG7, CXXC1P1, PLA2G4C, PAX5, REL, MACC1, ZNF688, SOCS2,
MSX1, IFITM2, ESRRB, MIMS1, MYLK3, TMEM212, RPS6KA6, PIAS2, MYO9A, GMFB, AP1M1, ZNF83, RPS6P7, RDH11, SENP5, IREB2, STAG2, MAB21L3, CNR2, ATAD3C, ASB3, CFAP69, AC000367.1, CTD-2299E8.1, RNF152,
ADH6, GRAMD4P3, INTS6, RGS12, PGBD4, SLC24A2, ASB8, FCRL5, SENP7, MGP, FGF8, ORC6, FGF12, B3GAT2, PPM1K, ZNF385D, IL12A, ZNF527, WDR43, PLA2R1, AC004754.3, AVL9, THY1, KCNJ15, MKRN5P,
MAST4, ABCC9, GTF2H5, ZNF557, RP11-24B13.2, SCAND2P, S100A4, FAM228B, ANKRD1, TRIM72, LGALS1, PLAGL1, MT-ATP8, AC004057.1, AC131056.6, KLRD1, FBXO15, FBXO33, CCDC169, CADPS, DPP6, CEP43, ZNF333, RP3-455H14.1, BTBD7P1
